# tryptophanyl-tRNA aminoacylation

Organism: Sus scrofa
Source: Gene Ontology annotations
Aspect: biological process
Evidence codes: IEA electronic annotation

The process of coupling tryptophan to tryptophanyl-tRNA, catalyzed by tryptophanyl-tRNA synthetase. The tryptophanyl-tRNA synthetase is a class-I synthetase. The activated amino acid is transferred to the 2'-OH group of a tryptophan-accetping tRNA. The 2'-O-aminoacyl-tRNA will ultimately migrate to the 3' position via transesterification.

Genes annotated directly (2):
- WARS2 (tryptophanyl tRNA synthetase 2, mitochondrial): involved in, IEA
- WARS1 (tryptophanyl-tRNA synthetase 1): involved in, IEA

Identifier: GO:0006436
Parent terms: is a tRNA aminoacylation for protein translation
Child terms with annotated genes: mitochondrial tryptophanyl-tRNA aminoacylation (1)
